carboxylic ester hydrolase activity
Homo sapiens, Harmonizome dataset GO Molecular Function Annotations 2023

Catalysis of the hydrolysis of a carboxylic ester bond. (Gene Ontology, GO_0052689)

Link: http://amigo.geneontology.org/amigo/term/GO:0052689
Set type: molecular function
Association: gene-molecular function associations from curated gene annotations
Measurement: association by literature curation

Genes (105):
- PLAAT3 (phospholipase A and acyltransferase 3)
- ACHE (acetylcholinesterase (Yt blood group))
- GDPD3 (glycerophosphodiester phosphodiesterase domain containing 3)
- DPH7 (diphthamide biosynthesis 7)
- NDST3 (N-deacetylase and N-sulfotransferase 3)
- ABHD16A (abhydrolase domain containing 16A, phospholipase)
- NOTUM (notum, palmitoleoyl-protein carboxylesterase)
- CEL (carboxyl ester lipase)
- PAFAH1B3 (platelet activating factor acetylhydrolase 1b catalytic subunit 3)
- PLA2G2E (phospholipase A2 group IIE)
- CES3 (carboxylesterase 3)
- PON1 (paraoxonase 1)
- CA1 (carbonic anhydrase 1)
- PLA2G6 (phospholipase A2 group VI)
- LIPE (lipase E, hormone sensitive type)
- NDST1 (N-deacetylase and N-sulfotransferase 1)
- PLAAT2 (phospholipase A and acyltransferase 2)
- AADAC (arylacetamide deacetylase)
- PLA2G12A (phospholipase A2 group XIIA)
- PLAAT1 (phospholipase A and acyltransferase 1)
- PRDX6 (peroxiredoxin 6)
- PLA2G2A (phospholipase A2 group IIA)
- CA2 (carbonic anhydrase 2)
- PLB1 (phospholipase B1)
- ABHD5 (abhydrolase domain containing 5, lysophosphatidic acid acyltransferase)
- PLA2G4E (phospholipase A2 group IVE)
- DDHD2 (DDHD domain containing 2)
- LYPLAL1 (lysophospholipase like 1)
- PLA2G1B (phospholipase A2 group IB)
- LCAT (lecithin-cholesterol acyltransferase)
- LGALS13 (galectin 13)
- ALDH2 (aldehyde dehydrogenase 2 family member)
- ABHD12B (abhydrolase domain containing 12B)
- LIPC (lipase C, hepatic type)
- MRPL58 (mitochondrial ribosomal protein L58)
- PLA2G4C (phospholipase A2 group IVC)
- PAFAH1B2 (platelet activating factor acetylhydrolase 1b catalytic subunit 2)
- FAAH (fatty acid amide hydrolase)
- GDPD1 (glycerophosphodiester phosphodiesterase domain containing 1)
- ABHD12 (abhydrolase domain containing 12, lysophospholipase)
- LYPLA2 (lysophospholipase 2)
- RPE65 (retinoid isomerohydrolase RPE65)
- DAGLA (diacylglycerol lipase alpha)
- PTRH2 (peptidyl-tRNA hydrolase 2)
- TNFAIP6 (TNF alpha induced protein 6)
- ASPG (asparaginase)
- PLA2G4B (phospholipase A2 group IVB)
- PLA2G7 (phospholipase A2 group VII)
- BCHE (butyrylcholinesterase)
- PON3 (paraoxonase 3)
- PON2 (paraoxonase 2)
- NCEH1 (neutral cholesterol ester hydrolase 1)
- LIPF (lipase F, gastric type)
- ESD (esterase D)
- AOAH (acyloxyacyl hydrolase)
- H6PD (hexose-6-phosphate dehydrogenase/glucose 1-dehydrogenase)
- LCP1 (lymphocyte cytosolic protein 1)
- PLA2G2D (phospholipase A2 group IID)
- RGN (regucalcin)
- PLA2G4D (phospholipase A2 group IVD)
- PLA2G4F (phospholipase A2 group IVF)
- LDAH (lipid droplet associated hydrolase)
- AARS2 (alanyl-tRNA synthetase 2, mitochondrial)
- PNPLA1 (patatin like domain 1, omega-hydroxyceramide transacylase)
- APMAP (adipocyte plasma membrane associated protein)
- LIPG (lipase G, endothelial type)
- ABHD6 (abhydrolase domain containing 6, acylglycerol lipase)
- TARS2 (threonyl-tRNA synthetase 2, mitochondrial)
- BPHL (biphenyl hydrolase like)
- ENPP2 (ectonucleotide pyrophosphatase/phosphodiesterase 2)
- PNPLA6 (patatin like domain 6, lysophospholipase)
- PLAAT4 (phospholipase A and acyltransferase 4)
- ABHD1 (abhydrolase domain containing 1)
- ABHD2 (abhydrolase domain containing 2, acylglycerol lipase)
- PNLIPRP2 (pancreatic lipase related protein 2 (gene/pseudogene))
- PLA2G4A (phospholipase A2 group IVA)
- PLA2G10 (phospholipase A2 group X)
- PLA1A (phospholipase A1 member A)
- ABHD15 (abhydrolase domain containing 15)
- AARS1 (alanyl-tRNA synthetase 1)
- DAGLB (diacylglycerol lipase beta)
- ABHD4 (abhydrolase domain containing 4, N-acyl phospholipase B)
- PLAAT5 (phospholipase A and acyltransferase 5)
- LYPLA1 (lysophospholipase 1)
- ETF1 (eukaryotic translation termination factor 1)
- CES1P1 (carboxylesterase 1 pseudogene 1)
- MGLL (monoglyceride lipase)
- PNPLA2 (patatin like domain 2, triacylglycerol lipase)
- PNPLA3 (patatin like domain 3, 1-acylglycerol-3-phosphate O-acyltransferase)
- PNPLA7 (patatin like domain 7, lysophospholipase)
- PTRH1 (peptidyl-tRNA hydrolase 1 homolog)
- PGAP1 (post-GPI attachment to proteins inositol deacylase 1)
- PAFAH2 (platelet activating factor acetylhydrolase 2)
- ABHD3 (abhydrolase domain containing 3, phospholipase)
- PLA2G15 (phospholipase A2 group XV)
- ABHD16B (abhydrolase domain containing 16B)
- PLA2G2F (phospholipase A2 group IIF)
- PNLIPRP1 (pancreatic lipase related protein 1)
- CES1 (carboxylesterase 1)
- CLC (Charcot-Leyden crystal galectin)
- PNPLA5 (patatin like domain 5, triacylglycerol lipase)
- GDE1 (glycerophosphodiester phosphodiesterase 1)
- PNLIP (pancreatic lipase)
- PNPLA4 (patatin like domain 4, phospholipase and triacylglycerol lipase)
- PGLS (6-phosphogluconolactonase)
